# Membranes

Organism: Mus musculus
Source: miEAA, miRWalk Organs mature

microRNAs (6):
mmu-miR-200b-3p mmu-miR-145a-5p mmu-miR-200c-3p mmu-miR-23a-3p mmu-miR-23b-3p mmu-miR-143-3p
